Organism: Homo sapiens
Source: miEAA, GO Annotations indirect mature

microRNAs (52):
- hsa-miR-126-5p
- hsa-miR-1273h-5p
- hsa-miR-149-3p
- hsa-miR-16-5p
- hsa-miR-1827
- hsa-miR-193b-3p
- hsa-miR-26b-5p
- hsa-miR-30a-5p
- hsa-miR-30b-3p
- hsa-miR-30c-1-3p
- hsa-miR-30c-2-3p
- hsa-miR-3122
- hsa-miR-33a-5p
- hsa-miR-3689a-3p
- hsa-miR-3689b-3p
- hsa-miR-3689c
- hsa-miR-374c-5p
- hsa-miR-383-3p
- hsa-miR-3913-5p
- hsa-miR-3929
- hsa-miR-3937
- hsa-miR-4464
- hsa-miR-4477a
- hsa-miR-4478
- hsa-miR-450a-1-3p
- hsa-miR-4649-3p
- hsa-miR-4728-5p
- hsa-miR-4748
- hsa-miR-484
- hsa-miR-485-5p
- hsa-miR-514a-3p
- hsa-miR-514b-3p
- hsa-miR-549a-3p
- hsa-miR-6134
- hsa-miR-6513-5p
- hsa-miR-655-3p
- hsa-miR-665
- hsa-miR-6779-5p
- hsa-miR-6780a-5p
- hsa-miR-6785-5p
- hsa-miR-6788-5p
- hsa-miR-6799-5p
- hsa-miR-6808-5p
- hsa-miR-6883-5p
- hsa-miR-6884-5p
- hsa-miR-6893-5p
- hsa-miR-7106-5p
- hsa-miR-7160-5p
- hsa-miR-7854-3p
- hsa-miR-7977
- hsa-miR-887-5p
- hsa-miR-940

microRNA set: aminoacyl-tRNA hydrolase activity (GO:0004045)
